Organism: Homo sapiens
Source: Enrichr library DSigDB
Set type: genes related to a drug: targets, kinase assay hits, perturbation signatures and literature links
Resource: http://tanlab.ucdenver.edu/DSigDB/DSigDBv1.0/

Genes (40):
HK1 STX2 DRD2 OPTN VIPR1 CSF2 BBS9 IL4 CFB HBB TNF CD4 CDT1 PLXNA3 SLC7A1 IL6 ACKR5 NELFCD LDHA IGLL1 ABCC2 SLC22A8 CD8A STX1A SLC9A6
ALB IGLL3P SUMF2 CSH1 IL10 PRDX2 LYZ INS REG1A CYREN FLT3LG REG3A KSR1 DDR2 SERPINF2

Set: penicillin g BOSS
